GOMF_LONG_CHAIN_FATTY_ACYL_COA_BINDING
Mus musculus, MSigDB 2026.2.Mm, GO molecular function

long-chain fatty acyl-CoA binding

Exact source: GO:0036042

Members (6):
- Acot7 (acyl-CoA thioesterase 7)
- Dbi (diazepam binding inhibitor)
- Fabp1 (fatty acid binding protein 1, liver)
- Hnf4a (hepatic nuclear factor 4, alpha)
- Pnpla3 (patatin-like phospholipase domain containing 3)
- Scp2 (sterol carrier protein 2, liver)
